sulforaphane
Homo sapiens, DSigDB

Evidence: ChEMBL activity

Targets (2):
- NFE2L2 (NFE2 like bZIP transcription factor 2)
- NQO1 (NAD(P)H quinone dehydrogenase 1)
